Slc27 family of fatty acid transporters (SLC27)
Drosophila melanogaster, FlyBase gene groups

Identifier: FBgg0000688
Parent terms: subgroup of Transmembrane carrier proteins (SLC)

Members (3):
- Fatp2 (Fatty acid transport protein 2)
- Fatp3 (Fatty acid transport protein 3)
- Fatp1 (Fatty acid transport protein 1)
